Compound: PD182082
Species: Homo sapiens
Database: Probes & Drugs

Targets (5):
- CA2 (carbonic anhydrase 2): biochemical pActivity 8.0
- CA12 (carbonic anhydrase 12): biochemical pActivity 8.19
- CA1 (carbonic anhydrase 1): biochemical pActivity 5.04
- CA9 (carbonic anhydrase 9): biochemical pActivity 7.52
- CA14 (carbonic anhydrase 14): biochemical pActivity 7.17
